PTBP1 (polypyrimidine tract binding protein 1) (part 1 of 2)
Homo sapiens, TFLink, small- and large-scale evidence

Targets (4807):
CRIP2 CMC1 SARDH MAT2A ADAMTS13 LNPK RNF39 GPBP1L1 DPP3 CRK NELFB PDE6G CC2D1A ALOX5 FAM76B VEGFB EIF2B4 CLUH NOP58 ORAI1 MTHFSD THUMPD1 SLC30A6 NOL4 CSPP1
ARAP3 UFSP1 MAP7D1 SSBP1 ABCB10 TBX10 HMGA1 POLR3E NCAN TMEM209 SH2D2A RNF144A ARL14EP DYNC1I2 DDX43 TXNDC9 TMEM144 ELP2 PSMD9 GRIP2 PMF1 POM121 DNAJB1 CCN3 SYNGR2
ZCCHC14 KIAA0930 DHX35 CHD8 GRSF1 PHACTR2 RMND1 AARS1 USP34 THRB FBN3 PPARA EVI5L BTF3L4 PTS PRKCZ DRC4 ESYT1 SQOR KLHDC10 EGLN2 MSH6 TIMM50 NT5DC2 SYNJ2
GGNBP2 SNX19 PLTP HOMER1 CRISPLD2 MTERF2 AHRR RIOX2 TRIM23 SLC25A46 STX18 BCAP29 LOXL1 NFIX HSP90B1 ZNF460 NOD2 ACOT8 KHDC1 C1orf167 KRABD2 FARP2 DGCR8 MKNK2 MARF1
ERVMER34-1 PKD2L2 TIMCC PCK2 PPCS CORO7 RPL41 GATA3 RBL1 MICAL2 GGPS1 EXOC3L4 ATP5PF GTF2H2C PYGO2 GRK6 RGS12 AQR RBM42 PFAS DENND3 SMPD2 ELP4 AMH CYP1A1
CLASP1 TBCC MPND NR2F1 TNFRSF21 SERPINH1 NR3C2 ST6GAL2 CENPP SORBS1 FLNB TPTE CPD ARFIP2 VPS45 ZNF189 RABGAP1L NECAB2 THTPA PRDM8 CALM2 SH3BGR ECI1 FSD1 ZCCHC7
ELAVL1 AMD1 DHX8 TRMT44 C1orf146 ZNF296 LTBP2 AASDHPPT ISOC2 KLHL22 RYR1 YTHDF2 DESI2 NPM3 JARID2 SRSF7 TMEM42 ARMC9 TIPIN ALG13 MAF1 SAMD14 CYCS PHF12 NAPEPLD
TCFL5 EPS15L1 PANX1 FAM162A CDA SH3PXD2B PCDHGA11 WWP1 MORN4 LIN7B MATCAP2 RUNX2 SLC29A4 GINS1 PCLAF MAK16 ZNF653 SYS1 ZBTB34 CHKA ADAMTS14 SLC25A15 REXO4 PRPH SEC31A
N4BP2L2 NOL3 HEBP2 ABHD6 SCAI PRR5-ARHGAP8 DLD ZCCHC24 MED23 STYK1 CSTF2T KCNN4 RPS6KA3 ALG10 RRS1 CCDC57 BLTP1 SETD1B PRKACA NPR3 SMOX AMBP NR2C1 PABPC4 AZI2
AMZ2 DCUN1D2 ZNF787 GATAD2A BLVRA TTC28 EVL RAP1GAP HMGB2 ZNF587B IRF3 RAB11FIP3 ELOVL1 CCDC148 FGF8 HSPE1-MOB4 MSI2 SINHCAF NACA MROH8 RPL15 RADX DPY19L3 NUTM1 EFCAB6
LMNB1 KCNAB2 CDC42 GSDMD YTHDF3 EXTL1 TTC29 DDC TRAPPC12 RBM6 NEMF MATR3 LRRC37B RAB4A DTX3L ODAD3 FSCN1 PLLP NCLN CYP4V2 SGK2 HECTD3 SOHLH2 NUCB1 GAPVD1
SLC18B1 B4GALT1 ZC3H15 USP10 KDELR1 LOC730098 LMTK2 LSM6 SLC13A3 RBM47 HLF SS18 RAVER1 TALDO1 NUDT1 TMEM232 SHANK1 TCF3 PIEZO1 ARL2 DBF4 TPRN AK6 COMMD6 GEMIN7
LIN54 PROKR1 DPP9 ATG16L1 P2RY2 GCDH TTC7A ZNF569 BTK TLE2 ANO1 KLHL17 UTP20 ALYREF ARRDC1 GIGYF1 HNRNPU CISD3 VAV1 LDLRAD2 KCNH4 MRRF RTN4 SRP68 ZNF596
DDX52 DDX31 STAT1 CDON ARF1 TMEM79 TM9SF4 SLC6A6 SPINDOC DDAH2 FKBP8 ALG10B CCDC88A VASP HEATR1 STK32C TUBB4B CRYM IPO5 C5orf34 MECR HTD2 UBIAD1 PRR7 BCL3
GEMIN5 E2F2 RDH13 ZBTB46 RUSC2 HAX1 AMPD2 CALM3 MEMO1 SYS1-DBNDD2 WNT6 DGAT1 FAM131A GLYCTK SGO2 BOLA1 NR1D2 SERPINB9 ATP2A3 NDUFAF1 MEAF6 ERRFI1 ADAM11 BICDL1 MCAT
SEPTIN5 ACAA2 PGBD5 FBXO33 MIR9-1HG FBLIM1 CYB5R4 UBXN6 UBE2B CASP2 GPHRB ZNF219 ZFAND2A KDM3B CEP68 TRMT2A GDPD5 SLC22A23 TMT1B PGAP2 ARID5A SLC38A7 SEZ6 MRPL50 SUDS3
MSANTD4 GHRHR SLC23A3 POU6F1 UBE2I TMEM186 NUDT17 POLG2 GTF2H1 EHD1 GCLC LRP2BP BFSP1 CDC42SE2 ACAP3 EPN1 HUS1 PIK3R1 RPL6 NKIRAS1 CCDC116 SEMA4B PTOV1 AGBL2 SLC36A1
YRDC ATAD3A DNAAF19 AIFM2 GAA ITGB1 NCBP2 HTT IMMP2L RPS3 CALB1 FAT3 SLC27A5 HRC PSMA4 NFIA MRPS24 ZNF35 FOXN2 DDIT4 KIF9 EARS2 PSMB3 ATP8A1 DHRS3
FANCC ADD3 C3orf18 MC5R POLR2A MIX23 PNPLA4 ADCYAP1 SLC39A8 COMMD4 CYP2E1 GBA1 BAZ2A OAZ1 NDUFB6 DMPK ELOA MYD88 SSX2IP ZFYVE28 CCDC63 PIWIL2 CIC NFIB MAP2K3
DHDDS GPD1L TRIM11 NUP54 ACTR1B CDK5RAP1 TMEM54 SLC3A2 SLC11A1 ALG9 BARHL1 SEMA4A TRIM50 ACTG1 NRN1L CTBS CCDC40 LRP8 ERC1 HYPK MAST3 PLAC9 RBBP9 POLR3D PTPMT1
ZFP91-CNTF EXOSC7 VTI1A NT5DC1 DICER1 RHOBTB3 ENTPD5 ITFG2 CTSO FAM110A TIGAR GRHL1 GOSR1 SF1 ERF COQ8B TFAP4 C18orf21 KDM4C MLEC PALM3 KIRREL2 DGKZ NADK2 CHML
C2CD4A MTBP BYSL CYTH2 SLC35E1 BSG MTPAP IL1R1 FAM53B TTC3 PPP2CA RPS6KB1 TRAM2 RBBP6 OPLAH NRL ANKRD11 UQCR11 VPS13D CDH22 LENG8 EIF1AD EEF2 ZNF713 PROX1
RELB PPP1R15A LMBR1 TMEM35B LRSAM1 SYNPO ETNK1 TTC33 LRRC40 DEPP1 PRR4 NHLRC3 MAPK15 MCM6 BMPR1A ZIC4 CCDC194 LMAN1L TBL1X DYRK4 MAP4K3 KDM4B HID1 LEKR1 PROCA1
GEMIN8 PCYT2 MACROD2 KDM4A CCNY STXBP3 RNF7 LAMC3 SUV39H2 CEP192 RPL18 HNRNPA2B1 CDHR5 BCL2L1 ZNF106 NEK10 ATL3 DCAF16 INTS12 EPB41L5 SLC35G1 ADAMTSL5 BLOC1S5 TMC7 HES4
BCKDK PRKCB COMMD7 KCNC3 BTG1 EFNA1 SPRTN SMIM26 LAMP3 NEK2 SPRING TRABD2B PEDS1-UBE2V1 RPL3 TJP3 DHX57 MORC3 TADA3 ABTB1 CNOT6L DHCR7 TUBGCP6 CAPRIN1 SCN4B N4BP1
SENP7 TRIOBP SGTA ASGR1 RBMS1 SLC12A2 PAX2 MAP4K2 OTOA CD81 TMEM9B KIF1C ZNF19 CARD11 IFT80 SLX9 PILRB DCBLD2 DPF2 TPMT HAPSTR1 HSPA1A CYP39A1 SIRT6 P2RY6
PTMA TMLHE GALE FZD9 ESYT2 OCRL SLC16A6 DISP3 SRSF2 PRKAG3 STK16 USP9X CLINT1 NLE1 MLYCD NPAS1 UQCC6 NMT1 SLC38A10 ZNF696 GINS2 C5orf24 CMTM3 WAC ACAD9
ANTKMT C1RL PHOSPHO1 MAD1L1 RWDD2B TRAPPC14 VCL MANBAL TECPR2 RMI2 AFG1L PARK7 CREB5 TIMP2 VSTM2A DGKQ PPP6R3 ZNF233 RPS14 TMEM229B STK26 PRDX1 EEF2K CTTN CHMP4A
MLF2 B4GALNT4 MED19 CTNNBL1 MKKS PMPCB GFPT2 DNAJB14 ZNF738 SF3B6 VPS39 SAFB CLTC TRAF2 UNC13A CFAP68 VILL SMYD4 SREK1 TSPAN10 CSTF1 CCDC22 ADCK5 C4orf46 RPL13
DHX38 SEPTIN7 NGFR ZAP70 ITIH1 ZNF788P METTL17 RPL27A MAPK8IP2 PLEKHF1 CMIP FAM78A PLEKHM3 TMC8 ADAMTSL4 PLXDC1 FAM81A FAM86C1P NINL SFXN5 MELTF SLAIN1 GALNT6 PDGFRB ITGB2
ARL6IP1 RPLP0 VEGFA PPFIA3 TPD52L2 RNF32 KLK10 TMPRSS4 POLR1E ECHDC1 TP53I11 CELF5 GPR143 PADI4 PRKAR1A KIF4A EIF2D ALDH3B2 PLA2G4C MORN2 WDR25 ABT1 NAXE FAM222B PEDS1
CFAP57 ITGA3 APP H4C1 H2AC20 RC3H2 TSGA10 PDCD10 AK4 NKAIN3 DNM2 PRDX4 MIDEAS SERINC4 HSPA1B U2SURP COX16 VTN LAD1 RHOF ACSL3 GID8 DNAH7 FAM171B PYURF
TERF2 FCER2 CHMP3 PRPS2 ZDHHC6 NUDT21 MVD XYLT1 ZNF423 ACTMAP MOGAT1 MKRN3 WDR82 TKT NYAP1 HOXA3 H2BC12 AARS2 RPL23 TRIM29 GYS1 ARMC10 MOGAT2 VWA7 KLHL27
HYCC1 POM121C L2HGDH RAPGEF3 ZSCAN30 RHOBTB1 STK11IP CD320 RBM28 SRCIN1 CDC25A IFT70B ZFP64 UNKL WDTC1 DNMT3A ZNF528 UFSP2 FBXO38 MAFF SOCS7 ZNF114 CFAP20 CASZ1 CRIP1
WDR3 PITPNB FAM124A HSPA8 TIGD1 NCOR2 RBBP5 CCDC159 ZNF550 DAB1 SNAI2 RHBDL1 TGM2 ARAP1 URB2 ASB2 PXK RAB30 GTF2B FAM228B ID1 NXT1 KCNH1 GNL2 RAD51AP1
MYH9 SNX33 GTF2I ZMIZ1 SLC35D2 RAB33B CCDC106 TMEM116 DNAJC14 SLC40A1 RPLP2 KANSL3 TSC22D4 ZNF860 DAD1 CNN2 COQ7 ZBTB43 TAL1 C8orf58 YJU2B KAT5 MEF2D POLR2D ZMYND15
IL12B STAT3 RBIS HSPA2 ALAS1 TMEM69 SYCP2 MRPS18B PPT1 PISD SPOUT1 ZNF148 CAPS LDHB ACAP1 MATN3 CDAN1 TRPC1 JRK SNX29 TBX18 TRIM47 SIGIRR KCNK12 TXNDC16
MPZL3 ABITRAM HCRTR1 DLX1 LCLAT1 GATA1 TRIP13 MDP1 CCHCR1 PCIF1 CFAP46 HINT1 DCXR C16orf89 PPP1R9B ZNF227 ENDOG CD300LG DDX49 CAMKK1 CPLX2 SERTAD3 RBM22 SIAE RADIL
OSTC SLC35B1 METTL14 XTBD1 RANBP1 LRPPRC PKN1 ATG5 SP100 KANSL2 GTF3C5 UTP25 BRAT1 POLR1G SMG7 SARS2 N4BP2 TRNAU1AP GDF9 CIP2A PHTF2 DVL1 ANKRD16 SOAT1 KIAA1671
SYNM OTUB1 STRBP NKAIN4 MAP3K20 CEP20 SUPT3H CCDC34 CLPTM1L NOS3 DNAJB4 TAGLN2 TMPRSS9 RCCD1 GAB2 DUSP13B KMT2D PPM1H TFDP1 ELOVL2 ZMYM3 ADCK1 PSMF1 HSPBP1 B3GALT4
EVPL ARHGEF10 MRPL34 GTF3C1 NIPA1 ZNF609 PIWIL1 LZIC ZNF83 SMARCC2 CAPS2 HIP1R GOLM2 TMC4 ZNF34 NR1H3 ZFAND4 ABCA3 TRA2A IDS PRPF40A CCNG2 CPSF4 CYGB MED24
STX1A SEPSECS GPRC5C RPP40 NEIL1 ZC3H12C ETS1 PPIL3 USP35 LPCAT4 SDR39U1 SEPTIN9 MOV10L1 STAM UBXN2B HGFAC RPP30 DTWD1 FZD2 MRM2 RPH3AL ATF1 ARID1A ARHGAP40 PPM1N
CPNE2 INHA RPS10 TEX2 ZNF821 EDN1 BBLN NECTIN3 EIF2AK1 WDR89 PDE4A WNT10A MTIF3 GATD1 ANKRD37 YPEL1 SLPI BTN2A1 COMMD10 TESK2 DENND10 RCOR1 LIMD1 WDFY3 FIGN
NOP10 VAT1L SERPINE2 PLBD2 TLE6 MBD6 MEIS1 MACROH2A2 RHEB FOS GPER1 KIAA1191 ZXDC ANPEP ANKRD52 SLC38A2 RASSF2 OOEP UBA7 TSLIG3A AP5S1 CAPN5 STK3 RAB11B FAM20B
H2BC4 RWDD3 ARL6IP6 TMEM269 NDUFB10 DNAJC5 PCYOX1 SPG7 PHKA1 TMEM94 ZFAND6 SNRNP25 ELP6 PMP22 ADNP2 GNL1 GAN KIF14 MTO1 PROSER1 DBNL CLN6 GSR TLCD3B ARHGEF16
RAPH1 RSRP1 KIAA1328 NOL7 ADARB1 PPEF1 PA2G4 PDIA6 TMSB4X INIP PABIR2 CNTROB YWHAQ ERVK3-1 STARD3NL DHRS4 RILP SIRT2 CDIN1 TFB2M PHOSPHO2 GSTO1 PPP6R1 PACSIN1 SLC25A30
LMCD1 PCMTD2 CHADL PEX11B FAM234A C17orf58 GAS2L1 RPS20 SLC9A1 NUBP1 ADCY7 SNAP47 TKFC MCL1 PKNOX1 SPATA17 BRAP MARCHF4 JUP NPAS3 CEBPA MRPL21 NADK LDHA ANKDD1A
CDK8 CC2D1B MICAL3 MRPS31 RNASET2 TNFSF14 SWSAP1 XKR9 GLDC PPP1R26 SRGAP3 POMGNT1 ATP5F1D PPDPF SEPTIN4 XRCC4 GGT7 SCAND1 BCAR1 STXBP5 LSR WDR90 ZNF646 STX16-NPEPL1 AFDN
MEIS2 CNPY1 ADAP1 LIN28B RPSA FOSB ADGRA2 CUL7 BTBD7 CTSA KISS1 PURB VSTM2L PLEKHG4 TEAD3 IPO9 OXSM SPIDR CIRSR NKIRAS2 PDZD11 RUNX1 MPHOSPH6 KCNH2 BST2
PGGT1B EIF2B3 ZNF765 ARHGAP10 INPPL1 MRNIP ANGPTL6 GTF2IRD1 CNP UBE2F NRBF2 NUP43 XRCC3 USP14 NUMBL RCOR3 NDUFA3 PFN4 STAMBP MAN1C1 TTLL7 RBCK1 BIRC6 CCS ZNF839
ISYNA1 OGFOD3 NFU1 DERA CCDC149 BTG2 ISG15 KHSRP KLC3 TEKT1 DUSP11 NHERF2 IL12RB1 WDR81 MRPL44 RNF166 CBLN2 SLC10A7 PEX5 HDAC10 RHOT2 ESAM ERBB3 CYFIP1 LOC400499
ANO3 PCCB ITIH4 EPB41L1 EIF4G3 DYNLRB2 DNAAF5 LRRC59 SRRM2 CFLAR NKAIN1 ANP32E PUM3 ZSWIM4 TNRC18 NUDT22 FUT9 WDR43 SMIM10 SLC8B1 CLPB PNCK ACVRL1 PRKCE PELP1
FAM3B DCUN1D3 APC2 MRPL45 ESPNL USP42 SLC16A3 DDX6 CAB39 DDX11 MRPS23 TRIM35 LNPEP ZFAND3 NSMAF CRYBB1 SHOX2 C1orf52 APBA3 BAK1 CEP250 NCAPD3 TTC38 EXOSC6 NEDD9
C11orf21 TIGD6 CRTC2 ZMYND10 TACO1 IRF2BP1 GALNT1 STMN3 JPT1 KHNYN NABP1 PRH1 TBX21 CIMAP3 DGLUCY ESR2 LMNA NME2 RBM15 CHTF8 STAG2 RPA1 ERLIN1 TAGLN TGFB3
PRAM1 TBC1D4 EVA1A BAIAP2 SPTBN1 FST TOM1L2 SLC35A5 HMBOX1 C1orf216 HDGF ZBED11 TBC1D16 USP30 TM7SF2 PDK2 KCNJ10 IL33R ABCA7 WSB2 VPS53 ADGRL1 POC1B-GALNT4 TTC23L RPL23A
MON1B NICOL1 FAM89B SRGAP1 TPRG1L PRR5 TAF1C PGM3 PLIN5 TMPPE HOOK2 DRAP1 TG SHKBP1 USE1 EHMT1 NFE2 RFX3 RITA1 MCRIP1 ZNF248 METTL15 NFE2L1 TMEM242 ATF6B
KEAP1 TEDC2 CDC45 ARHGEF19 EFTUD2 ATG4B YIF1B VAPA NPHS1 ZNF354B SULT1A2 RPS4X CKB CD22 SLC35D4 CYBRD1 HAUS5 SNRNP27 ARL6IP4 ZSCAN18 CYP20A1 MAPK8IP3 TLE5 GPR17 SYPL2
FMC1 GPR162 CHRDL2 GALM FRS3 ORC5 CBX5 REPIN1 PTPRN NELFA SAMD3 PHRF1 TRNT1 MCM3AP PON3 PLCH2 DCTN4 PHF10 ZNF593 SNX25 PRDX6 MRI1 NFATC4 DUS4L PHF11
MAP1S UBE2N FASTK SLC30A3 RGS3 ZNF267 MAPRE1 CRLS1 DDX19A RSPO2 GHRL CCDC61 STAT6 OGDHL EPS8L1 CZIB PARD3B MFAP4 SNF8 CDC123 C16orf95 UNC93A RPS15A FUT6 DIAPH1
SMOC1 NPL MTF1 SAMM50 CDH5 TCAP SUPT7L CD24 INTS10 RAB4B USP16 PTGR1 CFAP210 PPIL4 TMEM119 SETD5 ERP44 ATP7B RESP18 CXXC5 ABHD5 DCTN5 DECR2 EIF1 EXOG
ARHGDIA ZNF253 ADCY9 C19orf53 PSEN2 RBPMS NSMCE2 SLC68A1 FRA10AC1 TRIM41 TSPOAP1 ZZEF1 TMEM259 CTSB NKD1 IFNAR1 NUCLEOLIN ANAPC11 ALDH5A1 TXNDC5 BIVM CCND3 ATE1 ECHDC2 KANK2
IGLV6-57 FGD3 NBN ZNF768 C1GALT1C1L ATP5PB VIRMA OSTM1 UQCC4 ZSCAN12 NTRK1 ALDOA CCAR2 C1QBP SCARB2 PIP4P1 COPS5 ADGRB2 PSIP1 MRPL20 PRSS16 NT5DC4 SLC6A8 DNASE1 TNFRSF19
CENPV GPN3 NDUFB5 BDP1 HDLBP SLC15A3 KPNB1 UBR5 EMC3 COG3 PTPRA LRRC14 RBPJ ZBTB40 ERFE RINT1 SLC25A40 PLEKHB1 ACTL8 HNF1B MTRFR SLC26A1 OTOF GDE1 RXFP3
CXCL16 HIBCH ISLR2 UAP1 UROC1 MGST1 SNX6 XPO5 TTI2 ALDH7A1 TMEM64 TRIM6 SMG6 TCEA1 HELZ2 TRPV4 S100A1 BRME1 ATP13A4 ITPR2 VIM CBX4 PAQR3 USP7 GOLGA8B
AJAP1 SLC4A2 EIF3A IKBIP AARSD1 IP6K2 TCHP REL C1QTNF8 LYSMD4 SH3BP1 ABCD1 WDHD1 GARS1 PC GDA DNAH8 CXCL12 TTC4 TMEM39A CA8 SCLY ANKRD39 MIS18BP1 SQSTM1
MGST3 EFCAB11 MATK C1orf56 SH3GL1 TARBP2 GOPC WDR18 TMEM165 TRAF4 GABARAPL1 PPP6R2 KHDC4 MCPH1 DNAJB12 CBX3 MLXIPL NEDD1 PDCL3 PES1 LACTB2 NRF1 PRRC2A GTPBP3 GOLIM4
MPRIP SEC13 RARS1 ASXL1 MRPL47 SLC30A5 LATS1 CALR TRIP4 MOB4 GAREM2 CYBA BAZ1B NARF RREB1 SUV39H1 BATF3 GRN ANKRD23 C14orf39 ZNF606 ACAT2 CCR6 GGA3 IGLJ5
INTS15 PCTP PDZD2 NFAT5 CCDC85C SVIP EPS15 GTPBP10 RIPK1 ATOH8 CS BPIFB3 PPP1R7 PHKA2 SPTB MED28 TFAP2A APTX DRAM1 DFFA TRIP11 ZKSCAN7 ENTPD6 RNF169 BCAP31
KCTD7 CLCN2 CDCA2 SUB1 GNB4 P2RX4 NMUR1 ZNF516 C8G CKLF-CMTM1 MOB1A POGLUT3 DAXX DRG2 MCM9 GRM4 ATOSB NFKBIA MDGA1 LRRC28 IFT140 MAST4 RPL39 TBC1D7 TUBGCP3
RAB14 PRMT1 PPL ATP13A2 TMEM179B INHBA POLI POLA1 EPHA2 UBE2O ID2 KLF13 TENT4A OSBP2 HNRNPLL PPP4C CCDC86 FOXQ1 MXD3 TCF25 NSD2 FBXO48 CDADC1 GLB1L SERPINI1
FANCB LYRM1 GMFB ZSWIM3 LTBP4 EFHC1 APLF WDR36 CACNB1 SPHK2 GATM CASS4 CYRIB MRPL40 CROT PLEKHA2 RNF213 PPRC1 WARS1 COBLL1 SELENOO PPP2R1A UNC80 CHN2 STUM
GBX1 RAB43 TRIM46 TRIM39 BCAN PPP1R11 ZNF79 USP4 STK24 CACNG5 PCGF2 CPE NAA30 GGA2 CYLD RUSC1 IER3IP1 TMA16 KHDRBS2 MAFA ZMYND12 PYCARD DDX59 ESF1 GALNS
E2F3 PDYN DEAF1 TDRD7 HSDL2 SNRPA1 SLFN13 NFYB TLE4 S100A9 INPP5D KLF7 DIDO1 KRTDAP SMPD4 FAM111A CDC14B B4GALT6 NTAN1 CAMP APH1B NRAS APEX1 PRKCD HAAO
SNU13 NDUFA10 MRO PLCB1 NECTIN4 DSP RAG1 HSPD1 CHCHD5 DEF8 TMC6 GFOD1 RRP8 GALC SCAMP4 TREX2 ANXA5 KCTD9 MIER3 PRKCA ELAVL3 KAT14 LRP3 RPL36A-HNRNPH2 SNRPB2
LDB2 AKAP1 CAPRIN2 FGF9 NDC80 UBXN8 SIRT7 GEM EIF4B CD46 IL10RA ACP2 SPRYD4 GPR108 NOL12 KNSTRN TMEM120A RECQL4 RBM25 ZP1 HSPA1L KRI1 ALG12 PPP1R42 ZEB2
PDIK1L DOT1L OXCT1 ZNF775 KCTD21 DAGLA STC2 SH3RF2 DCAF1 CFAP44 IFI6 PDE2A PCNX4 PLCXD2 EFCAB7 PUSL1 HEATR5A PLIN3 ZNF580 MIPOL1 VPS25 ISL2 SCG2 PPP2CB F12
PKM ZBTB7B SRSF5 SNAPC4 MDM2 CHTF18 NXNL2 SLC23A1 PHIP ST7 LAT MIDN RFC5 EXOC8 ABCF1 ACOX3 DDX23 AKT1 SLC2A10 RIPOR1 TXN2 LBP MAOA HIVEP1 NEK7
EXOSC8 PPP3R1 ERBIN SEM1 RTEL1 CERS1 BUB3 CELF1 DDR1 WASF2 RANBP3 SOCS5 STRN ANKRD18A PIGQ SLFNL1 RNF141 LRATD2 METTL8 THOC6 PARL TPGS2 PFDN4 RNF121 SP140L
VPS13A SDCCAG8 ZFP69B POC5 SEPTIN10 NFKB2 LRAT SIX5 PLD4 MYL12B C9 SNAP23 ARPC5L AGO3 TNPO2 TANGO6 LZTS3 RECK FAM174C COTL1 ZNF322 CASC3 ARHGEF1 CDR2 NUDT3
SOCS3 GNG4 PAK1 TIMM17A R3HDM2 TNFAIP3 BCL7C TASP1 EPOR CTPS1 CORO1C LIPA TJP2 SDCBP NDUFC2 CEP295NL E2F4 UBTF HAMP MRPS28 FBXO36 SLC2A1 TMEM41A GFER LOXL3
GLI3 CHST11 SSBP2 DEPDC5 AIMP1 BMP1 CDC25C PSTK ZNF277 ZNF473 HMGCLL1 ENSA NDUFS7 SNX17 TMEM14B RMC1 SLC41A3 FUS RPN2 RFX1 ST20 DNPEP SLC35A4 FAM161A FAM107B
COG1 DNAJB2 NRBP2 COPS7B PLEKHG6 AJUBA GKAP1 SLC12A4 ST3GAL6 UPB1 BLOC1S6 C1QTNF1 AGXT PIAS1 CCNT1 DYNLRB1 FBXO42 PAM16 NR4A1 SEPTIN1 HELZ ITSN1 HDAC7 GAPDH H3-3A
POLDIP3 NCAPH2 KCTD3 SSU72 SLC25A1 CCDC88B UBE2Q2 HSPB1 HDAC6 ZNF223 VSIG10L EXOC7 KLHDC4 C5AR2 WDR77 CLTA SGK3 MXD1 SLC23A2 EPHA3 H2BC18 TSPAN31 FKBP7 TBC1D19 LHX9
ENTR1 ETV3 SMCO4 PSMB2 CLK1 LCORL STK40 CRTC1 HLA-DPB1 WDR38 PRPF40B PLEKHG2 ANAPC13 DGKI BTF3 LDLRAP1 HACD1 PLK5 MYO1B GTF2A1 EIF4A2 MPDZ JADE1 IGFL4 IFI30
PELI3 ZNF746 ABL2 HPRT1 PARP8 DIS3L2 TLE3 ABCB4 JPH3 PKMYT1 ING3 NSFL1C PHPT1 EGR3 SOCS2 CSKMT DHRS13 SREBF1 CHST2 KAZALD1 ZNF7 MPZL1 ADPRHL1 RHPN2 TRIM65
NFYC TPT1 PEBP1 ATAD2B FBXW8 IQGAP3 ASS1 FOXO3 SEH1L SPRED2 SPAG4 OIP5 PAQR4 DCP1A UBE2Q1 IFITM5 UPP2 FH TP53I13 UBXN2A TRIM56 PRCC DNAH14 TFCP2L1 FLYWCH1
CYB5D2 GFUS BOP1 PAX5 KLF6 AMPD3 ZNF691 CSRNP1 TGFB2 CYB5D1 RNPS1 HES6 RASAL2 DYNLT2 NACC2 NDUFA11 C2orf42 AIMP2 TYR CST6 CTU2 BRIX1 CCDC85A ADNP KRT15
FLOT1 MAP3K7 ZNF513 SH3BP2 ATP6V0A1 RANGRF SPCS2 PRAME NDUFS3 GPR137C ARL4A TOMM6 TXNRD2 ELL ADSS1 ALKBH2 TBC1D10A NCDN FUT4 HMSD CTRB2 COMMD2 PDLIM2 GLIPR2 EDEM1
ZNF844 BRAF PIP5KL1 NMRAL1 AGFG1 TIAM2 LRRC9 BRMS1L KIAA0319L AGO2 DNAJC6 FBXO6 PTPN12 UBOX5 ZFP36L2 CFD SLTM MVB12A SRCAP H2BC26 DTWD2 MSN SCAF4 YIPF6 PNPLA8
THOC5 RNF40 LUC7L2 SRC SETD1A SLC12A3 VGLL4 RHBDD1 MFSD11 ZMYM1 CDC42BPG FAU AK9 FAM47E TSACC NIPAL1 NDST2 JMJD1C GLMP SHH PDE6D PAXBP1 ACTN4 KANSL1 CNGA1
SUOX DAB2 CFL2 CD247 LPXN KIF1A NR3C1 OLA1 SMARCD2 RILPL2 EPB41L2 MGRN1 DGUOK TPM4 ANXA2 INO80E ATP6V0E2 CLIC3 MRPL42 ALG1 PSMD7 NFKBIB SCFD1 ARF6 S100A10
PCNX2 NF1 GP9 GALNT10 ATIC EGFL7 CD8A CPNE8 PABIR3 TOE1 SHLD3 CLPTM1 PTDSS1 SPATA2L ZBTB4 CES2 PEPD C1orf74 HNRNPUL1 FBXL19 E2F5 MYEOV SLC25A29 WNK4 LMTK3
CCDC12 EXOC2 TGIF1 TBC1D2 SLC38A5 VSTM4 HHATL SH3BP5 SLC25A10 SH3RF1 CGGBP1 EI24 KPTN SIL1 TBC1D10C OPA1 SLC2A8 COX5A SVOP MBOAT1 MAN1A2 LCA5 CNN1 SPATA2 NOPCHAP1
XXYLT1 NDST1 EFNB3 RIDA ZNF563 RNGTT RAB11A RIIAD1 TMEM247 SCRN3 FXN CABP7 ERO1A SYN3 PLA2G4F TYK2 CERS4 SGSM3 SYCE2 CCDC25 AKAP19 PORCN H2AZ1 ANK1 CDC73
ANAPC15 RUSF1 UBL3 SETD2 MAN2A2 PDXK GHRH EP400P1 CDK11A TBC1D5 UGGT1 PDZD9 POLD4 TNNI3 SRSF11 CNBD2 MARCHF3 SLC30A1 COL4A1 LEMD3 CATIP RALBP1 GIPC2 RPP14 ATP1B3
NCOA4 ISCA2 FBXL4 AMBRA1 HNRNPA1 SSBP3 RND3 CHST14 PARP14 DYRK1A MRPL16 CCT4 CNOT6 GATB TP53BP2 HTR6 MFAP3 CEP57 SMG8 PDLIM7 TEP1 LMF2 PARP10 CDK9 RHBDF1
BMERB1 TBC1D13 B4GALNT3 ANGPTL8 ASF1B DCTPP1 PITHD1 NELFE VPS51 UMPS ZBTB45 MYADM C11orf98 ZNF708 SLC8A2 PALM2AKAP2 CCND1 F3 GRIN2A PPM1B MRPS34 CARD9 PLPP5 TEAD1 CEACAM1
